Structure: P8.pp nucleus
Species: Caenorhabditis elegans
Database: WormBase anatomy annotations
Description: nucleus of pedigree P8.pp
Identifier: WBbt:0002554
Parent terms: is a nucleus; is a Nucleus; part of hyp7; part of hyp7 syncytium hermaphrodite

Genes expressed here (1):
- nhr-57 (Nuclear hormone receptor family member nhr-57): WBPaper00056812
